Organism: Homo sapiens
Source: Enrichr library CCLE Proteomics 2020
Set type: proteins with high abundance in a cell line or tissue by mass spectrometry
Resource: https://portals.broadinstitute.org/ccle

Genes (579):
AARS2, AASDHPPT, AATF, ABRAXAS1, ACCS, ACD, ADAMTS12, AEBP2, AK2, AKAP4, AKIRIN2, ALKBH3, ALX1, AMBRA1, ANKRD39, ANP32B, ANTXR2, ARB2A, ARHGAP18, ARHGAP28, ARL2, ASXL2, ATG101, ATP5F1B, ATP5ME,
ATP5PO, ATXN2, ATXN7L3, BACH1, BAIAP2L2, BAP1, BCCIP, BCHE, BCL11B, BEND5, BICD1, BICD2, BLZF1, BNIP2, BOLA3, BOP1, BRD2, BTBD10, BTG3, BUB3, C12orf43, C1QBP, C2CD2, C2CD4C, CACHD1,
CACTIN, CAPRIN1, CASP4, CASP8AP2, CASTOR1, CBX2, CCDC66, CCDC82, CCDC86, CCDC90B, CCL20, CCN1, CCN2, CCND1, CCNT1, CD274, CD93, CDC5L, CDCA4, CDCA7L, CDK17, CDKN1A, CDO1, CELF1, CFTR,
CGB2, CHRAC1, CHST11, CHURC1, CKAP2L, CLIC1, COIL, COL6A2, COL6A6, COMMD1, CORO1C, CREB3L1, CSNK2B, CSTF1, CSTF2, CTSB, CTSC, CTU2, CWC25, CWC27, CWF19L2, CXCL1, CXCL8, DAB1, DAXX,
DCAF12, DCAF13, DDX1, DHX58, DIABLO, DISC1, DLAT, DLX2, DNTTIP2, DUS3L, DYNC2I1, DYNC2I2, E2F3, EAPP, ECHDC1, EEA1, EIF1, EIF1AD, EIF3F, EIF3K, EIF5, EIF6, ELL, ELL2, EMG1,
ENY2, ERICH1, ESCO1, ESF1, ESM1, ETS1, EVA1A, EXOSC1, EXOSC8, F7, FAHD1, FAP, FBXO11, FCF1, FCHSD2, FDXR, FERMT3, FKBP1B, FLRT2, FMNL3, FOSL1, FSD1, FTH1, FTL, FUBP1,
FUBP3, FXN, G3BP1, GAPDHS, GAR1, GART, GCC2, GCSH, GFM2, GJC1, GLO1, GLYCTK, GNB3, GNL3, GPATCH3, GRAMD1C, GRIA1, GRPEL1, GRWD1, GSTO1, GTF2H5, GTPBP3, HADHA, HAPSTR1, HDAC7,
HGS, HIVEP1, HLA-E, HMGA1, HNRNPA1, HNRNPR, HOXD8, HRH1, HSPA13, HSPA8, HSPA9, HTRA2, IER5, IFI16, IFI44L, IGF2BP2, IL13RA2, IL17RC, IL1A, IL1B, INO80D, ITPRIP, JMJD1C, JUN, JUNB,
KANSL2, KBTBD11, KCNQ5, KCNV2, KCTD12, KCTD8, KISS1, KLF10, KLHL18, KMT2A, KRI1, KYNU, L3MBTL3, LARP4, LIMS1, LIN28B, LLPH, LMNB2, LPXN, LRP12, LSM2, LSM6, LY6K, LY96, MAD1L1,
MAGEA1, MAGEB4, MAK16, MALSU1, MAMDC2, MCL1, MED13L, MED22, MED29, MED6, MED9, METAP1D, METTL5, MIPOL1, MIX23, MMADHC, MNT, MORC3, MPHOSPH10, MRM1, MRPL11, MRPL12, MRPL13, MRPL15, MRPL17,
MRPL2, MRPL28, MRPL38, MRPL39, MRPL41, MRPL42, MRPL43, MRPL46, MRPL49, MRPL50, MRPL52, MRPL53, MRPS10, MRPS11, MRPS22, MRPS23, MRPS25, MRPS35, MSANTD3, MT1E, MT1G, MT1X, MT2A, MTCL3, MTG1,
MTHFD1L, MTRF1, MTRF1L, MYC, MYCBP, MYG1, NAA38, NACA, NAF1, NAGS, NAMPT, NAP1L1, NAV3, NCOR2, NDUFA3, NDUFA8, NDUFAF3, NDUFAF4, NDUFS3, NDUFS8, NEIL2, NFKBIB, NGRN, NHP2, NICOL1,
NIP7, NKRF, NLE1, NOCT, NOL11, NOL12, NOL4L, NOL7, NOL8, NONO, NOP16, NOP2, NOP53, NOPCHAP1, NOSIP, NPAT, NPM1, NPM3, NSA2, NSRP1, NTM, NUCLEOLIN, NUDC, NUFIP1, NUFIP2,
NUP214, NUP37, NUP42, NUP58, NXF2, NXT1, OVCA2, PBX2, PCBP2, PCGF5, PDCD1LG2, PEAR1, PHB1, PHC2, PHRF1, PLAUR, PLEKHA5, PMAIP1, PMPCB, PNPT1, POLR1C, POLR1E, POLR1F, POLR1G, POLR1H,
POLR2D, POLR2E, POLR2K, POLR2L, POU2F2, PPIG, PPIL4, PPP1CC, PPP1R18, PPRC1, PRDM8, PRELID3B, PREPL, PRKG1, PRMT7, PRPF19, PRPF4, PRPF40A, PRPF40B, PSG3, PSMA1, PSMA2, PSMA4, PSMC5, PSME3,
PTGES2, PTRH1, PURA, PURG, PUS3, PWP1, PXN, QKI, QSER1, RACK1, RAMAC, RAN, RANBP2, RANGAP1, RARA, RASSF3, RASSF8, RB1CC1, RBFA, RBM12B, RBM18, RBM19, RBM26, RBM5, RBM6,
RBM7, RBMS1, RBMS3, REXO2, RFWD3, RGMB, RGPD5, RGS10, RIOK1, RLIM, RMDN1, RNASEH1, RND3, RNF2, RNF4, RNF6, RPP14, RPS29, RPSA, RRP15, RRP36, RRP7A, RRP9, RRS1, RSAD1,
RSL24D1, RTN4IP1, RTRAF, RUNX1, SACK1G, SAFB2, SAMD9, SART1, SATB2, SDCCAG8, SECTM1, SENP1, SERGEF, SERPINB8, SFSWAP, SGSM2, SGTB, SH3BP5L, SHQ1, SIRAL1, SIRT5, SIRT6, SLC8A1, SLU7, SLX9,
SMCR8, SMTN, SNAI2, SNU13, SOD2, SON, SOWAHD, SOX6, SP100, SP110, SP140, SP140L, SPANXA1, SPANXC, SPATS2, SPEG, SPOPL, SPOUT1, SPRYD4, SRA1, SRFBP1, SRPX, SRSF6, SST, STARD7,
STEAP1, SURF6, SYT11, TADA3, TAF11, TBC1D25, TBX18, TENT2, TFPI2, TFPT, TGFBR2, TGIF2LX, TGS1, THOC7, TIMM10, TIMM10B, TIMM13, TIMM17A, TIMM22, TIMM23, TIMM8A, TIMM9, TLE4, TMEM106A, TMEM68,
TMPRSS11E, TNFAIP1, TNFRSF10B, TNIP1, TNKS, TNS1, TOMM40, TOMM6, TOR1AIP2, TPP1, TPR, TPT1, TRA2B, TRIM13, TRIM21, TRIM41, TRIM44, TRIT1, TRMT6, TRMT61A, TRMT61B, TSFM, TSHZ2, TSSC4, TTC12,
TUFM, TXNDC9, TYW3, U2AF1, UBE2G2, UBTF, UGT2B11, UQCC2, UQCRC1, USP36, USP4, UTP14A, UTP18, UTP23, VOPP1, VPS37B, VWA3B, VWDE, WDR12, WDR74, WDR89, WNT5A, WRAP53, XIRP2, XTBD1,
YBEY, YBX3, YRDC, ZBTB1, ZBTB9, ZC3H13, ZC3HC1, ZCCHC7, ZCCHC8, ZDHHC24, ZFTRAF1, ZFYVE28, ZIC5, ZNF146, ZNF16, ZNF274, ZNF302, ZNF331, ZNF407, ZNF521, ZNF561, ZNF593, ZNF658, ZNF66, ZNF692,
ZNF888, ZNHIT3, ZNHIT6, ZRANB2

Gene set: LOXIMVI SKIN TenPx19
